NKPD1 (Homo sapiens): relations recorded in MSigDB transcription factor motif sets

NKPD1 has its expression controlled by HSF1; TFCP2.